Organism: Canis lupus familiaris
Source: Gene Ontology annotations
Aspect: biological process
Evidence codes: IEA electronic annotation

Genes annotated directly: involved in, IEA (7):
PANX3, TLR4, PANX2, PANX1, HAVCR2, TMED10, HMGB1

Further genes annotated to more specific terms (28):
TLR8, WNT5A, CASP4, JAK2, NLRP1, CD36, F2RL1, IL16, INAVA, P2RX7, PYCARD, HK1, ISL1, STAT3, NOD2, EGR1, TRIM16, MYD88, USP50, NLRP10, IL6, MALT1, CARD8, MEFV, FZD5,
TNF, S100A13, GSDMD

GO term: positive regulation of interleukin-1 production
Any process that activates or increases the frequency, rate, or extent of interleukin-1 production.
Identifier: GO:0032732
Synonyms: positive regulation of IL-1 production; up regulation of interleukin-1 production; up-regulation of interleukin-1 production; upregulation of interleukin-1 production
Parent terms: is a positive regulation of cytokine production; is a regulation of interleukin-1 production
Regulates: positively regulates interleukin-1 production
Child terms with annotated genes: positive regulation of interleukin-1 alpha production (4); positive regulation of interleukin-1 beta production (27)
